Organism: Mus musculus
Source: Gene Ontology annotations
Aspect: biological process
Evidence codes: IEA electronic annotation

Genes annotated directly: involved in, IEA (4):
- Pkd1 (polycystin 1, transient receptor potential channel interacting)
- Slc22a1 (solute carrier family 22 (organic cation transporter), member 1)
- Aqp1 (aquaporin 1)
- Slc22a6 (solute carrier family 22 (organic anion transporter), member 6)

Further genes annotated to more specific terms (1):
- Acat1 (acetyl-Coenzyme A acetyltransferase 1)

GO term: metanephric proximal tubule development
The process whose specific outcome is the progression of the metanephric proximal tubule over time, from its formation to the mature structure. The metanephric proximal tubule is a metanephric nephron tubule that connects Bowman's capsule to the descending thin limb of the loop of Henle in the metanephros. It has a brush border epithelial morphology.
Identifier: GO:0072237
Parent terms: is a proximal tubule development; is a metanephric nephron tubule development
Child terms with annotated genes: metanephric proximal convoluted tubule development (2); metanephric proximal straight tubule development (1)
